Organism: Homo sapiens
Source: ChEA3 tissue library, lymphatic
Content: genes co-expressed with the factor in samples of this tissue

Co-expressed genes (300):
NGLY1, IL24, PPWD1, SLTM, RBAK, SAFB, PRPF3, ZMYM6, POLG2, TCEANC, TLK1, ZNF700, WDR53, THOC1, ZNF92, ARHGAP25, HAUS3, FNBP4, KLHL12, ZNF202, PNN, ZNF540, CD84, TCOF1, ZNF24,
MIOS, RAB39B, PDCL3P4, HSF5, LUC7L3, CEP131, PRPF39, NEMF, ZRSR2, TTC13, SCAF4, RP11-732A19.1, ZNF284, IL23A, C10orf95, GH1, BRD7, SH3KBP1, OR7E128P, ZNF180, PAPOLG, TUBB4A, PTPRO, ZNF85, CRYGS,
GP1BA, UPF2, XRCC1, TMEM156, ZNF143, TARS3, TBP, DCP1B, FMO4, NPM1P25, RUBCN, BIRC3, ZNF439, HNRNPH3, PPP1R21, CWF19L2, PDCD4, CCT6A2P, CEP63, NFYA, ZNF335, ZNF461, NFKBIE, PSME3IP1, NUBP1,
MPHOSPH10, LILRB4, CXCR5, ALG13, CTD-2262B20.1, DMTF1, CRLF3, SLC18A1, CCT6A3P, CLEC2D, GALNT8, VILL, CLK4, AC008074.1, CDC42P4, PTCD3, ZBTB14, RBM25, NDE1, NKRF, SAAL1, ZBED10P, ZNF227, IFT80, SYNRG,
GRIPAP1, HNRNPA1P6, TMEM131L, ZNF384, SLC7A6OS, GOLGA2P5, RP11-75L1.2, PRPF38B, UBXN4, CIRSR, ZSCAN16, CYFIP2, RP11-134F2.8, NFKB1, SP140L, TAF4B, CNTRL, IFNLR1, TRIM60P18, DROSHA, PABIR2, LOC102724594, ZNF589, HNRNPRP1, ZNF721,
NFKBID, RXFP1, DCLRE1C, CEP95, CWC25, RBM34, SEC62, ZBTB26, ABI1, C18ORF21, RP11-807C20.2, KLHL14, TRA2A, RUNDC1, TJAP1, RSRC2, CLNS1A, TATDN3, C2CD5, RBM39, LAX1, ACRBP, CEP120, UTP6, TDP2,
HEATR6, ERMN, KDM7A, PDE6B, VAMP1, AC005752.10, RAD17, ASB14, REV1, ZCCHC7, GAPT, RNPC3, ZNF815P, SP140, USP4, ZNF101, ANKRD26P3, UIMC1, GDF11, TRIM38, HSPBAP1, AC074141.3, ZNF224, ATAT1, ABCB7,
GPBP1L1, GM2A, CCDC66, TMEM255A, SLC4A1AP, BCL2L12, ZSCAN29, OR7E115P, SF3B1, IGKV1D-27, AKAP8, MARCHF9, ST3GAL5, BBIP1, INTS6L, SLC2A11, POU5F1P6, UTP25, ADPRH, ANKRD13A, CHRNB1, ZNF514, DAP3P2, KRT8P34, TRAV5,
ZNF391, ACIN1, CCDC62, ZBTB1, MTRF1, UTP15, FCMR, TAMM41, ZNF681, CLEC9A, MSANTD2, VCPKMT, ANKHD1, HNRNPDL, MGAT4EP, PRMT8, GTPBP10, TASL, OGA, NONOP2, MBD2, RFFL, RPL32P3, CTD-2370N5.3, TCHP,
EBAG9P1, DCAF4L1, TM4SF20, RP11-383F6.1, ZBED8L, ZNF430, SF3B2, WDR41, RP11-30L15.4, DDX46, GTSF1L, ZNF136, MSL3, CTBP2P6, LGSN, BEND5, VRTN, SLU7, UGT8, FBXO48, GSPT2, CTR9, CTC-512J12.7, GS1-124K5.10, RBBP8P1,
ZNF3, ZNF18, SMARCC1, FAM177B, RP11-300D11.3, THRAP3, UPF3AP3, TRIM34, RP11-876N24.1, PHF8, VAV1, PRR3, FBXO11, NAP1L1, RNF111, ZNF266, ZNF160, RP11-684B2.3, FAM193A, MAGOHB, ZKSCAN4, NUDT6, RP11-114G11.3, GTF3C3, RFC4,
PCYOX1L, ZNF804A, IRF4, ASLP1, ZNF558, AP1S3, GID4, ZNF175, TBC1D10A, PYHIN1, SECISBP2, ZSCAN9, HELQ, SETP17, CETN3, MIPEPP1, TXLNG, MYL12BP2, CCDC77, MAT2B, PSMD10P1, OR10AE1P, CARD11, ADPGK, AF165138.7

Transcription factor: ZNF182 (zinc finger protein 182)
